Organism: Homo sapiens
Source: Enrichr library dbGaP
Set type: genes mapped to variants associated with a trait
Resource: http://www.ncbi.nlm.nih.gov/gap

Genes (9):
ATRNL1 CRTC3 DCDC2 FAM110C KCTD2 MYRIP PKNOX1 SHLD1 TMEM245

Gene set: Neurobehavioral Manifestations
